# PMC2724029__F5

Organism: Homo sapiens
Source: Harmonizome dataset PFOCR Pathway Figure Associations 2023
Set type: pathway

Signaling networks upregulated in migrating neuroblasts (Pathway Figure Optical Character Recognition, )

Genes (15):
ARHGEF7, ATF2, CHN2, DIXDC1, EPB41L3, KALRN, KLHL2, MAP2K4, MAP3K13, MAP3K4, MAPK10, MCF2L, TRIO, UNK, VAV2

Study: PMC2724029
Link: https://pfocr.wikipathways.org/figures/PMC2724029__F5.html
